# TG(20:3n6/22:1(13Z)/22:2(13Z,16Z))

Organism: Homo sapiens
Source: Harmonizome dataset HMDB Metabolites of Enzymes
Set type: metabolite
Association: protein-metabolite associations by manual literature curation
Measurement: association by literature curation

Genes (34):
- SLC27A1 (solute carrier family 27 member 1)
- LIPA (lipase A, lysosomal acid type)
- PNLIPRP2 (pancreatic lipase related protein 2 (gene/pseudogene))
- PLB1 (phospholipase B1)
- CPT2 (carnitine palmitoyltransferase 2)
- APOA5 (apolipoprotein A5)
- APOA4 (apolipoprotein A4)
- APOB (apolipoprotein B)
- MTTP (microsomal triglyceride transfer protein)
- DGAT1 (diacylglycerol O-acyltransferase 1)
- CPT1B (carnitine palmitoyltransferase 1B)
- LIPE (lipase E, hormone sensitive type)
- CD36 (CD36 molecule (CD36 blood group))
- CES1 (carboxylesterase 1)
- DGAT2 (diacylglycerol O-acyltransferase 2)
- LIPG (lipase G, endothelial type)
- CEL (carboxyl ester lipase)
- APOC3 (apolipoprotein C3)
- PNPLA3 (patatin like domain 3, 1-acylglycerol-3-phosphate O-acyltransferase)
- PNPLA4 (patatin like domain 4, phospholipase and triacylglycerol lipase)
- P4HB (prolyl 4-hydroxylase subunit beta)
- MOGAT3 (monoacylglycerol O-acyltransferase 3)
- CETP (cholesteryl ester transfer protein)
- PNLIPRP1 (pancreatic lipase related protein 1)
- APOA1 (apolipoprotein A1)
- PNLIP (pancreatic lipase)
- APOE (apolipoprotein E)
- LIPF (lipase F, gastric type)
- LIPC (lipase C, hepatic type)
- MGLL (monoglyceride lipase)
- MOGAT2 (monoacylglycerol O-acyltransferase 2)
- CPT1A (carnitine palmitoyltransferase 1A)
- LPL (lipoprotein lipase)
- MOGAT1 (monoacylglycerol O-acyltransferase 1)

Link: http://www.hmdb.ca/metabolites/HMDB53811
